Organism: Sus scrofa
Source: Gene Ontology annotations
Aspect: molecular function
Evidence codes: IBA biological aspect of ancestor; IEA electronic annotation

Genes annotated directly (5):
- ST8SIA1: enables, IEA
- ST8SIA3: enables, IBA
- ST8SIA4: enables, IBA; IEA
- ST8SIA5: enables, IBA; IEA
- ST8SIA6: enables, IBA

GO term: alpha-N-acetylneuraminate alpha-2,8-sialyltransferase activity
Catalysis of the reaction: CMP-N-acetylneuraminate + alpha-N-acetylneuraminyl-(2->3)-beta-D-galactosyl-R = CMP + alpha-N-acetylneuraminyl-(2->8)-alpha-N-acetylneuraminyl-(2->3)-beta-D-galactosyl-R.
Identifier: GO:0003828
Synonyms: alpha-N-acetylneuraminide alpha-2,8-sialyltransferase activity
Parent terms: is a sialyltransferase activity
